Disease: POLYCYSTIC KIDNEY DISEASE 3 WITH OR WITHOUT POLYCYSTIC LIVER DISEASE
Species: Homo sapiens
Database: DisGeNET, all sources
UMLS: C3887964
Class: Disease or Syndrome

Score 0.3 or more (1):
GANAB

Score 0.1 to 0.3 (1):
- PKD1 (polycystin 1, transient receptor potential channel interacting)

Score below 0.1, mostly text-mined (4):
- ACLY (ATP citrate lyase)
- FASN (fatty acid synthase)
- PKD2 (polycystin 2, transient receptor potential cation channel)
- ARHGEF2 (Rho/Rac guanine nucleotide exchange factor 2)
